Organism: Homo sapiens
Source: DisGeNET, all sources
Class: Sign or Symptom

Score below 0.1, mostly text-mined (15):
MT1A MT1B MT1E MT1F MT1G MT1H MT1JP MT1M MT1L MT1X MTNR1A PCOS1 ALG1 DMRTA1 MT1IP

Disease: Metatarsalgia
UMLS: C0025587
